microRNA set: ALDH9A1
Species: Homo sapiens
Database: miEAA, miRTarBase mature

microRNAs (73):
- hsa-miR-92a-3p
- hsa-miR-4519
- hsa-miR-194-3p
- hsa-miR-17-5p
- hsa-miR-185-5p
- hsa-miR-4662a-3p
- hsa-miR-34a-5p
- hsa-miR-1250-3p
- hsa-miR-20b-5p
- hsa-miR-30a-3p
- hsa-miR-5192
- hsa-miR-8082
- hsa-miR-323b-5p
- hsa-miR-1283
- hsa-miR-5703
- hsa-miR-497-5p
- hsa-miR-4756-5p
- hsa-miR-4325
- hsa-miR-6770-5p
- hsa-miR-6830-5p
- hsa-miR-181d-5p
- hsa-miR-30d-3p
- hsa-miR-582-3p
- hsa-miR-20a-5p
- hsa-miR-20b-3p
- hsa-miR-4690-5p
- hsa-miR-1255b-2-3p
- hsa-miR-5190
- hsa-miR-410-5p
- hsa-miR-128-3p
- hsa-miR-3614-5p
- hsa-miR-215-5p
- hsa-miR-4534
- hsa-miR-192-5p
- hsa-miR-3162-5p
- hsa-miR-106b-5p
- hsa-miR-3928-3p
- hsa-miR-155-5p
- hsa-miR-8070
- hsa-miR-3134
- hsa-miR-6816-3p
- hsa-miR-4703-3p
- hsa-miR-4276
- hsa-miR-181a-5p
- hsa-miR-135a-3p
- hsa-miR-802
- hsa-miR-4516
- hsa-miR-561-5p
- hsa-miR-30e-3p
- hsa-miR-4793-3p
- hsa-miR-8060
- hsa-miR-181b-5p
- hsa-miR-93-5p
- hsa-miR-1321
- hsa-miR-1252-5p
- hsa-miR-6760-5p
- hsa-miR-890
- hsa-miR-100-5p
- hsa-miR-519d-3p
- hsa-miR-5000-5p
- hsa-miR-4739
- hsa-miR-6716-5p
- hsa-miR-494-5p
- hsa-miR-4531
- hsa-miR-8075
- hsa-miR-711
- hsa-miR-4275
- hsa-miR-181c-5p
- hsa-miR-27a-3p
- hsa-miR-4306
- hsa-miR-4644
- hsa-miR-124-3p
- hsa-miR-4434
